Disease: Angina Pectoris
Species: Rattus norvegicus
Database: Rat Genome Database disease ontology annotations
Description: The symptom of paroxysmal pain consequent to MYOCARDIAL ISCHEMIA usually of distinctive character, location and radiation. It is thought to be provoked by a transient stressful situation during which the oxygen requirements of the MYOCARDIUM exceed that supplied by the CORONARY CIRCULATION.
Identifier: DOID:9000483
Synonyms: Angor Pectoris; Stenocardia; Stenocardias
Parent terms: is a Chest Pain; is a Myocardial Ischemia
Child terms with annotated genes: intermediate coronary syndrome (25); Stable Angina (6); Microvascular Angina (4)
Evidence codes: ISO sequence orthology

Genes annotated directly (11):
- Mir146a (microRNA 146a): ISO PMID:31866771
- Avp (arginine vasopressin): ISO from CTD PMID:11128043
- Ppbp (pro-platelet basic protein): ISO PMID:17045893
- Adrb1 (adrenoceptor beta 1): ISO PMID:11527135
- Abcc6 (ATP binding cassette subfamily C member 6): ISO from ClinVar PMID:10811882
- Mir155 (microRNA 155): ISO PMID:31866771
- Plau (plasminogen activator, urokinase): ISO from CTD PMID:1730212
- Mir21 (microRNA 21): ISO PMID:31866771
- Adrb2 (adrenoceptor beta 2): ISO PMID:11527135
- Cpb2 (carboxypeptidase B2): ISO PMID:12624641
- Spp1 (secreted phosphoprotein 1): ISO PMID:16421174

Further genes annotated to more specific terms (31):
- Akt1 (AKT serine/threonine kinase 1)
- Tnfrsf11b (TNF receptor superfamily member 11B)
- Rbp4 (retinol binding protein 4)
- Bdkrb2 (bradykinin receptor B2)
- Icam1 (intercellular adhesion molecule 1)
- Agtr1a (angiotensin II receptor, type 1a)
- Hmgcr (3-hydroxy-3-methylglutaryl-CoA reductase)
- Pten (phosphatase and tensin homolog)
- Ace (angiotensin I converting enzyme)
- Serpinc1 (serpin family C member 1)
- Mthfr (methylenetetrahydrofolate reductase)
- Mmp1 (matrix metallopeptidase 1)
- Bdkrb1 (bradykinin receptor B1)
- Itgam (integrin subunit alpha M)
- Bdnf (brain-derived neurotrophic factor)
- Itga2 (integrin subunit alpha 2)
- Tlr4 (toll-like receptor 4)
- Kcnj8 (potassium inwardly-rectifying channel, subfamily J, member 8)
- Mir126a (microRNA 126a)
- Apoa4 (apolipoprotein A4)
- Mmp9 (matrix metallopeptidase 9)
- Edn1 (endothelin 1)
- Selp (selectin P)
- Pappa (pappalysin 1)
- Tnf (tumor necrosis factor)
- Txn1 (thioredoxin 1)
- Crp (C-reactive protein)
- Agt (angiotensinogen)
- F7 (coagulation factor VII)
- Itih4 (inter-alpha-trypsin inhibitor heavy chain 4)
- Sod3 (superoxide dismutase 3)
